clidinium
Homo sapiens, Harmonizome dataset Guide to Pharmacology Chemical Ligands of Receptors

The ester resulting from formal condensation of benzilic acid and 3-hydroxy-1-methyl-1-azoniabicyclo[2.2.2]octane. It is used, generally as the bromide, for the symptomatic treatment of peptic ulcer disease and also to help relieve abdominal or stomach spasms or cramps due to colicky abdominal pain, diverticulitis, and irritable bowel syndrome. (Chemical Entities of Biological Interest Ontology, CHEBI_3743)

Link: http://www.guidetopharmacology.org/GRAC/LigandDisplayForward?ligandId=366
Set type: ligand (chemical)
Association: receptor-ligand (chemical) associations by expert curation
Measurement: association by literature curation

Genes (1):
- CHRM3 (cholinergic receptor muscarinic 3)
